myeloid leukemia associated with Down Syndrome
Saccharomyces cerevisiae S288C, Alliance of Genome Resources disease annotations

An acute megakaryocytic leukemia occurring in children with Down syndrome and that has material basis in mutation in the GATA1 gene.

Identifier: DOID:0080798
Synonyms: ACUTE MEGAKARYOBLASTIC LEUKEMIA IN DOWN SYNDROME; megakaryoblastic leukemia of Down syndrome
Parent terms: is a Down syndrome; is a syndrome; is a acute megakaryocytic leukemia
Evidence codes: IEA electronic annotation

Associated genes (2):
- GAT1 (Gat1p): implicated via orthology, IEA based on GATA1 (Hsa)
- GZF3 (Gzf3p): implicated via orthology, IEA based on GATA1 (Hsa)
